Congenital anomalies of the integument
Homo sapiens, Enrichr library PheWeb 2019

Set type: genes mapped to variants associated with a trait
Resource: http://pheweb.sph.umich.edu/

Genes (18):
- ACOT2 (acyl-CoA thioesterase 2)
- ADPRH (ADP-ribosylarginine hydrolase)
- BLTP1 (bridge-like lipid transfer protein family member 1)
- CACNA1A (calcium voltage-gated channel subunit alpha1 A)
- CD80 (CD80 molecule)
- CSMD1 (CUB and Sushi multiple domains 1)
- CSNK1G3 (casein kinase 1 gamma 3)
- EFEMP1 (EGF-like fibulin extracellular matrix protein 1)
- HEATR4 (HEAT repeat containing 4)
- IL33 (interleukin 33)
- KCNJ3 (potassium inwardly rectifying channel subfamily J member 3)
- MMS22L (MMS22 like, DNA repair protein)
- NAALADL2 (N-acetylated alpha-linked acidic dipeptidase like 2)
- NUMB (NUMB endocytic adaptor protein)
- RANBP6 (RAN binding protein 6)
- SALL1 (spalt like transcription factor 1)
- TNR (tenascin R)
- ZNF385D (zinc finger protein 385D)
